microRNA set: ZNF780A
Species: Homo sapiens
Database: miEAA, miRTarBase mature

microRNAs (43):
- hsa-miR-548u
- hsa-miR-93-5p
- hsa-miR-1229-3p
- hsa-miR-3609
- hsa-miR-5692a
- hsa-miR-548ah-5p
- hsa-miR-4733-3p
- hsa-let-7a-5p
- hsa-miR-342-3p
- hsa-miR-1226-3p
- hsa-miR-4457
- hsa-miR-20b-5p
- hsa-miR-8087
- hsa-miR-552-5p
- hsa-miR-192-5p
- hsa-miR-6784-3p
- hsa-miR-106a-5p
- hsa-miR-125b-2-3p
- hsa-miR-8485
- hsa-miR-513b-5p
- hsa-miR-219b-5p
- hsa-miR-4275
- hsa-miR-590-3p
- hsa-miR-4796-3p
- hsa-miR-17-5p
- hsa-miR-6511a-3p
- hsa-miR-6758-3p
- hsa-miR-3143
- hsa-miR-526b-3p
- hsa-miR-6854-3p
- hsa-miR-6511b-3p
- hsa-miR-3941
- hsa-miR-20a-5p
- hsa-miR-433-3p
- hsa-miR-362-3p
- hsa-miR-519d-3p
- hsa-miR-548g-3p
- hsa-miR-329-3p
- hsa-miR-7161-5p
- hsa-miR-302c-5p
- hsa-miR-6862-3p
- hsa-miR-106b-5p
- hsa-miR-603
